Organism: Homo sapiens
Source: Enrichr library PFOCR Pathways 2023
Set type: genes read from a pathway figure of a published paper
Resource: https://pfocr.wikipathways.org/

Genes (10):
TSC2, SRC, ULK1, PDK1, LEF1, PIK3CA, INHA, PTEN, EGFR, RHEB

Set: PMC4148087 F6
Study: PMC4148087
